Organism: Rattus norvegicus
Source: Alliance of Genome Resources disease annotations
Evidence codes: IEA electronic annotation

Associated genes (1):
- Mitf (melanocyte inducing transcription factor): implicated via orthology, IEA based on Mitf (Mmu)

Disease: ocular albinism with sensorineural deafness
An ocular albinism that is characterized by deafness and vestibular dysfunction and has material basis in digenic inheritance of a mutation in the transcription factor gene MITF on chromosome 3p13 and in the tyrosinase TYR gene on chromosome 11q14.3 that MITF regulates.
Identifier: DOID:0090100
Synonyms: autosomal recessive Waardenburg syndrome type 2, with ocular albinism; autosomal recessive Waardenburg syndrome type II, with ocular albinism; deafness and ocular albinism; digenic Waardenburg syndrome/albinism; digenic Waardenburg syndrome/ocular albinism; digenic Waardenburg syndrome type 2A with ocular albinism
Parent terms: is a ocular albinism 1; is a autosomal dominant disease; is a digenic disease; is a sensorineural hearing loss
